GO term: disulfide oxidoreductase activity
Species: Rattus norvegicus
Database: Gene Ontology annotations
Description: Catalysis of the reaction: substrate with reduced sulfide groups = substrate with oxidized disulfide bonds.
Identifier: GO:0015036
Synonyms: disulphide oxidoreductase activity
Parent terms: is a oxidoreductase activity, acting on a sulfur group of donors
Child terms with annotated genes: protein-disulfide reductase activity (35); glutathione disulfide oxidoreductase activity (6); thiol oxidase activity (6)
Aspect: molecular function
Evidence codes: IBA biological aspect of ancestor; IEA electronic annotation; ISO sequence orthology; ISS sequence or structural similarity

Genes annotated directly (8):
- Ero1b (endoplasmic reticulum oxidoreductase 1 beta): enables, IEA; ISO
- Dnajc10 (DnaJ heat shock protein family (Hsp40) member C10): enables, IEA; ISO
- Tmx1 (thioredoxin-related transmembrane protein 1): enables, IBA; IEA; ISO
- Tmx2 (thioredoxin-related transmembrane protein 2): enables, ISS; IBA; IEA; ISO
- Glrx (glutaredoxin): enables, IEA
- Coil (coilin): enables, ISO
- Txnl1 (thioredoxin-like 1): enables, ISO
- Tmx4 (thioredoxin-related transmembrane protein 4): enables, IBA

Further genes annotated to more specific terms (36):
Chchd4, Glrxl1, Txnrd1, Chchd4l1, Pgk1, Pdia6, Txn2, LOC120094797, Coa6, Txnrd2, Nxn, Gfer, Qsox1, Txndc17, Pdia2, Gsr, Txndc2, Txn1, Glrx2, Clic1, Txnrd3, Selenot, Gsto1, Qsox2, Pdia3,
Ero1a, Gsto2, Txndc5, Pdia4, P4hb, Txndc12, Ccs, Tmx3, Clic3, Pdia5, Coa7
